Relations of Homo sapiens LRTOMT in curated interaction databases, through Pathway Commons

LRTOMT interacts with ELAVL1 (BioGRID) [PMID 19322201]; HNRNPH1 (BioGRID) [PMID 26760575].